microRNA set: nuclear mineralocorticoid receptor binding (GO:0031962)
Species: Homo sapiens
Database: miEAA, GO Annotations indirect mature

microRNAs (28):
hsa-miR-142-5p, hsa-miR-143-3p, hsa-miR-145-3p, hsa-miR-145-5p, hsa-miR-155-5p, hsa-miR-15a-5p, hsa-miR-15b-5p, hsa-miR-16-5p, hsa-miR-17-5p, hsa-miR-18a-3p, hsa-miR-18a-5p, hsa-miR-193b-3p, hsa-miR-195-5p, hsa-miR-199a-5p, hsa-miR-200a-3p, hsa-miR-23a-3p, hsa-miR-23b-5p, hsa-miR-29b-1-5p, hsa-miR-323a-3p, hsa-miR-335-5p, hsa-miR-3529-3p, hsa-miR-424-5p, hsa-miR-4290, hsa-miR-491-5p, hsa-miR-497-5p,
hsa-miR-590-5p, hsa-miR-708-5p, hsa-miR-92b-3p
